bis(5'-adenosyl)-triphosphatase activity
Schizosaccharomyces pombe, Gene Ontology annotations

Catalysis of the reaction: P(1),P(3)-bis(5'-adenosyl) triphosphate + H2O = ADP + AMP + 2 H+.

Identifier: GO:0047710
Parent terms: is a pyrophosphatase activity
Aspect: molecular function
Evidence codes: IDA direct assay; ISO sequence orthology

Genes annotated directly (1):
- nit1 (nitrilase superfamily protein): enables, ISO

Shown not to apply (1):
- aps1 (diadenosine 5',5'''-p1,p6-hexaphosphate hydrolase Aps1): enables, IDA PMID:10090752
